# MOLT-4

Organism: Homo sapiens
Source: Harmonizome dataset COSMIC Cell Line Gene CNV Profiles
Set type: cell line
Association: gene-cell line associations by copy number variation of gene across cell lines
Measurement: copy number variation by microarray

Low copy number (14):
- LOXHD1 (lipoxygenase homology PLAT domains 1)
- ST8SIA5 (ST8 alpha-N-acetyl-neuraminide alpha-2,8-sialyltransferase 5)
- OR10G2 (olfactory receptor family 10 subfamily G member 2)
- OR4E2 (olfactory receptor family 4 subfamily E member 2)
- TRAV12-1 (T cell receptor alpha variable 12-1)
- TRAV20 (T cell receptor alpha variable 20)
- TRD (T cell receptor delta locus)
- MTRNR2L6 (MT-RNR2 like 6 (pseudogene))
- PRSS1 (serine protease 1)
- TRA (T cell receptor alpha locus)
- TRGC2 (T cell receptor gamma constant 2)
- TRAC (T cell receptor alpha constant)
- TRDC (T cell receptor delta constant)
- TARP (TCR gamma alternate reading frame protein)
